Organism: Mus musculus
Source: Mouse Genome Informatics, Mammalian Phenotype annotations of single-gene genotypes

Genes whose perturbation gives this phenotype (28):
- 4933425B07Rik (RIKEN cDNA 4933425B07 gene): 4933425B07Rik<Tn(pb-Act-RFP)1.1Zhu>/4933425B07Rik<Tn(pb-Act-RFP)1.1Zhu> PMID:33681192
- b2b1200Clo: b2b1200Clo/b2b1200Clo
- b2b1291.2Clo: b2b1291.2Clo/b2b1291.2Clo
- b2b1291Clo: b2b1291Clo/b2b1291Clo
- b2b1511.1Clo: b2b1511.1Clo/b2b1511.1Clo
- b2b1511Clo: b2b1511Clo/b2b1511Clo
- b2b1625Clo: b2b1625Clo/b2b1625Clo
- b2b1941Clo: b2b1941Clo/b2b1941Clo
- b2b2696.2Clo: b2b2696.2Clo/b2b2696.2Clo
- Bmp4 (bone morphogenetic protein 4): Bmp4<tm2Blh>/Bmp4<+> PMID:10749566
- Cc2d2a (coiled-coil and C2 domain containing 2A): Cc2d2a<b2b1035Clo>/Cc2d2a<b2b1035Clo>
- Cplane1 (ciliogenesis and planar polarity effector 1): Cplane1<b2b012Clo>/Cplane1<b2b012Clo> PMID:25877302
- Cxcr4 (C-X-C motif chemokine receptor 4): Cxcr4<b2b220Clo>/Cxcr4<b2b220Clo>
- Cyfip2 (cytoplasmic FMR1 interacting protein 2): Cyfip2<tm1a(EUCOMM)Wtsi>/Cyfip2<tm1a(EUCOMM)Wtsi>
- Dnah11 (dynein, axonemal, heavy chain 11): Dnah11<b2b1203Clo>/Dnah11<b2b1203Clo>; Dnah11<b2b1289Clo>/Dnah11<b2b1289Clo>
- Dnah5 (dynein, axonemal, heavy chain 5): Dnah5<b2b016Clo>/Dnah5<b2b016Clo>; Dnah5<b2b1003Clo>/Dnah5<b2b1003Clo>; Dnah5<b2b2395Clo>/Dnah5<b2b2395Clo>
- Dync2h1 (dynein cytoplasmic 2 heavy chain 1): Dync2h1<b2b414Clo>/Dync2h1<b2b414Clo>
- Foxc1 (forkhead box C1): Foxc1<ch>/Foxc1<ch> PMID:10704385; Foxc1<tm1Blh>/Foxc1<tm1Blh> PMID:10704385; Foxc1<ch>/Foxc1<+> PMID:10704385; 1 more
- Gen1 (GEN1, Holliday junction 5' flap endonuclease): Gen1<Tn(pb-Act-RFP)1.1Zhu>/Gen1<Tn(pb-Act-RFP)1.1Zhu> PMID:29483821; Gen1<Tn(pb-Act-RFP)1.1Zhu>/Gen1<+> PMID:29483821
- Lzts2 (leucine zipper, putative tumor suppressor 2): Lzts2<tm1.1Zsu>/Lzts2<tm1.1Zsu> PMID:21949185
- Mks1 (MKS transition zone complex subunit 1): Mks1<hlb614>/Mks1<hlb614> PMID:21045211
- Nfia (nuclear factor I/A): Nfia<tm1Rmg>/Nfia<tm1Rmg> PMID:17530927
- Pcnt (pericentrin (kendrin)): Pcnt<Gt(RRU388)Byg>/Pcnt<Gt(RRU388)Byg> PMID:25220058
- Plxnb2 (plexin B2): Plxnb2<tm1Matl>/Plxnb2<tm1Matl> PMID:21035938
- Slit2 (slit guidance ligand 2): Slit2<b2b1200.1Clo>/Slit2<b2b1200.1Clo>
- Tbc1d32 (TBC1 domain family, member 32): Tbc1d32<b2b2596Clo>/Tbc1d32<b2b2596Clo>
- Wdpcp (WD repeat containing planar cell polarity effector): Wdpcp<cys40>/Wdpcp<cys40> PMID:24302887; Wdpcp<tm1.1Clo>/Wdpcp<tm1.1Clo> PMID:24302887
- Zbtb14 (zinc finger and BTB domain containing 14): Zbtb14<b2b1982Clo>/Zbtb14<b2b1982Clo>

Phenotype: duplex kidney
a kidney that is split into two separate collecting systems; there may be a duplex ureter or a single ureter; may present unilaterally or bilaterally
Identifier: MP:0004017
Parent terms: is a abnormal kidney morphology
